Ovarian_Appierto07_41genes
Homo sapiens, GeneSigDB

Table 1. List of upregulated genes by 4-HPR in A2780 cells a Previously reported genes modulated by RA

Tissue: Ovarian
Study organism: Human
Platform: Custom cDNA Array
Source paper: PMID 17213814, Table11

Genes (37):
- TSC2 (TSC complex subunit 2)
- ITGAX (integrin subunit alpha X)
- PRKACB (protein kinase cAMP-activated catalytic subunit beta)
- CCL13 (C-C motif chemokine ligand 13)
- ABHD4 (abhydrolase domain containing 4, N-acyl phospholipase B)
- BRD2 (bromodomain containing 2)
- SRR (serine racemase)
- STXBP3 (syntaxin binding protein 3)
- PSMA7 (proteasome 20S subunit alpha 7)
- GAD1 (glutamate decarboxylase 1)
- SDC4 (syndecan 4)
- GDF15 (growth differentiation factor 15)
- MYADM (myeloid associated differentiation marker)
- CYB5R1 (cytochrome b5 reductase 1)
- CCNJL (cyclin J like)
- FOXJ3 (forkhead box J3)
- KRT6B (keratin 6B)
- RRP12 (ribosomal RNA processing 12 homolog)
- UBQLN1 (ubiquilin 1)
- CCN1 (cellular communication network factor 1)
- AKAP9 (A-kinase anchoring protein 9)
- HSPA4 (heat shock protein family A (Hsp70) member 4)
- PLCD4 (phospholipase C delta 4)
- PSMC4 (proteasome 26S subunit, ATPase 4)
- NID1 (nidogen 1)
- ZNF672 (zinc finger protein 672)
- MGP (matrix Gla protein)
- MYO1E (myosin IE)
- UCHL1 (ubiquitin C-terminal hydrolase L1)
- HSPA8 (heat shock protein family A (Hsp70) member 8)
- KIF21A (kinesin family member 21A)
- CCNL2 (cyclin L2)
- AHSA1 (activator of HSP90 ATPase activity 1)
- PALM3 (paralemmin 3)
- PDZD2 (PDZ domain containing 2)
- TM4SF1 (transmembrane 4 L six family member 1)
- TFRC (transferrin receptor)
